Organism: Macaca mulatta
Source: Gene Ontology annotations
Aspect: biological process
Evidence codes: IEA electronic annotation

Genes annotated directly (1):
- ADAM17 (ADAM metallopeptidase domain 17): involved in, IEA

GO term: regulation of mast cell apoptotic process
Any process that modulates the frequency, rate, or extent of mast cell apoptotic process.
Identifier: GO:0033025
Parent terms: is a regulation of immune system process; is a regulation of myeloid cell apoptotic process; is a regulation of leukocyte apoptotic process
Regulates: regulates mast cell apoptotic process
